# abnormal ovarian folliculogenesis

Organism: Mus musculus (genes given as human orthologs)
Source: Harmonizome dataset MPO Gene-Phenotype Associations
Set type: phenotype
Association: gene-phenotype associations from phenotyping studies of knockout mice
Measurement: association by various assays depending on phenotype

atypical formation or failure to form the spherical ovum in the ovary (Mammalian Phenotype Ontology, MP_0001130)

Genes (84):
AHR AMBP AMH APC ARID5B BAX BCL2L1 BMP15 BMPR1B CCDC169-SOHLH2 CCND2 CDKN1B CEBPB CGA CSF1 CSF2 CYP19A1 CYP27B1 EGR1 ESR1 ESR2 FADS2 FANCC FANCG FANCL
FIGLA FOXC1 FOXL2 FOXO3 FSHB FSHR FZD1 GDF9 GGT1 GHR GJA1 GJA4 GNRH1 GNRHR GPR149 HELQ IMMP2L IRS2 KISS1 KISS1R KIT KITLG KL LATS1 LEP
LFNG LHCGR MLH1 NHLH2 NOBOX NPC1 NTRK2 OTX1 PABPC1L PRDM9 PTGER2 PTGS2 PTX3 SAFB SH2B1 SLX4 SOD1 SOX3 SPO11 STAR STRA8 SYCE3 TAF4B TBPL2 TEX12
TNFAIP6 TRIP13 UBE3A VDR VGF YBX2 ZGLP1 ZP1 ZP3

Link: http://www.informatics.jax.org/searches/Phat.cgi?id=MP:0001130
